Gene list: regulation of nuclear division (GO:0051783)
Species: Caenorhabditis elegans
Database: WormEnrichr library GO Biological Process 2018
Set type: genes annotated to a Gene Ontology biological process

Genes (13):
- cyb-2.1 (G2/mitotic-specific cyclin-B)
- cye-1 (G1/S-specific cyclin-E)
- nepr-1 (Nuclear envelope phosphatase-regulatory subunit 1 homolog;Transmembrane protein 188)
- cyb-1 (G2/mitotic-specific cyclin-B1)
- cyd-1 (G1/S-specific cyclin-D)
- cyb-2.2 (Cyclin N-terminal domain-containing protein)
- lpin-1 (LNS2/PITP domain-containing protein)
- cyb-3 (G2/mitotic-specific cyclin-B3)
- cya-1 (G2/mitotic-specific cyclin-A1)
- W05G11.2 (pseudo)
- T12C9.7 (CYCLIN domain-containing protein;Cyclin-like domain-containing protein)
- cya-2 (Cyclin-like domain-containing protein)
- cnep-1 (CTD nuclear envelope phosphatase 1 homolog)
